rno-miR-760-5p
Rattus norvegicus, miRDB v6.0

Method: targets predicted by MirTarget, scored from 50 to 100; a score above 80 is most likely real

Predicted targets, score 80 to 90 (21):
Aak1 Aldh5a1 Aph1a Clic5 Elavl4 Fam219a Fam32a Fzd1 Golga3 Gpr176 Hoxc11 Hspa12a Klhl22 Nasp P2rx1 Psd4 Rab31 Strada Tmem250 Unc13d Zfp612

Predicted targets, score 90 to 100 (4):
- Cplx1 (complexin 1)
- Kiaa0930 (KIAA0930 homolog)
- Padi2 (peptidyl arginine deiminase 2)
- Tmem132b (transmembrane protein 132B)
